# Gastritis and duodenitis

Organism: Homo sapiens
Source: Enrichr library PheWeb 2019
Set type: genes mapped to variants associated with a trait
Resource: http://pheweb.sph.umich.edu/

Genes (18):
ADGRL2, ITGB6, STK10, CXorf66, CACNA1C, TMEM132B, CDH9, SLC1A1, NELL1, XIRP2, CDH22, SOX3, TMEM132E-DT, TAS1R2, SLC8A1, C1orf87, MED30, ZDHHC11
